Therapeutic Target Database, successful target

Drugs by highest clinical status
Approved: MK-8228 (inhibitor)
Terminated: GW-275175 (inhibitor)


Target: Cytomegalovirus Terminase (CMV TRM)
